Gene set: ZBTB10
Species: Homo sapiens
Database: Harmonizome dataset Pathway Commons Protein-Protein Interactions
Description: zinc finger and BTB domain containing 10.  (NCBI Entrez Gene Database, 65986)
Link: http://www.ncbi.nlm.nih.gov/gene/65986
Set type: interacting protein
Association: protein-protein associations from low-throughput or high-throughput protein-protein interaction data
Measurement: association by data aggregation

Genes (9):
TP53BP1, CEP192, CUL3, SOX2, FBXL17, UBC, SNRNP200, SUMO2, MIB1
